Organism: Homo sapiens
Source: ChEA3 tissue library, innate immunity
Content: genes co-expressed with the factor in samples of this tissue

Co-expressed genes (300):
DCC RELN FGFBP3 VGLL3 NEUROG2 IGFBPL1 CNTN2 COL19A1 EDNRB RHBDL3 PTPRT ERBB4 NHLH1 NTRK2 MTCL3 PPP1R9A MASP1 LRRC4C SLITRK6 AFDN ZIC3 NCKAP5 TAGLN3 RFX3 PLP1
COL11A1 TENM1 PABPC5 PDE3A ZFHX4 LTBP1 LRP2 POU3F4 FIGN ITGB8 MMP15 TMEM47 KIF1B COL4A5 MPDZ AFAP1 EPHA5 CADM3 EML5 PCDHB3 LRP1B ZIC5 EFNB2 ZNF608 FZD3
TENM3 KIT LIFR PCYT1B CLVS2 PREX2 PDE1C DACH1 PODXL PCDHB12 THSD7A TOX3 ATP2B4 ACKR1 ANKRD50 MYEF2 RP11-561C5.4 KALRN NBEA POU3F2 TMEM200C APP ASCL1 ADGRV1 LRP6
KATNAL1 QKI CXXC4 SEPTIN11 RORA SOX9 PCDH18 KCNN3 SCN3A GAB1 MID1 ASXL3 SCRN1 FAT3 CAMK4 FLRT3 ZSCAN23 WNT3 PCDHB10 SOX4 LRATD2 AKT3 FAT4 MMP16 ITSN1
MAP1B RCN1 TRIM2 PTPN21 TRIM45 ARL10 PFN2 CCDC102B MAGI3 UNC5D ZNF354C IGSF11 PLCH1 CSRNP3 WWTR1 LIMCH1 LHFPL6 TMEFF1 ROBO1 RUFY3 NR3C2 TMTC2 STON1 HMGCS1 MTCL1
PRSS12 CRACD ENAH TFAP2B TMEM106B PARD3B GLI3 MAP6 FIBIN LRRN3 MAP2 LIPG GRID2 MDGA2 INHBB TRIOBP RFTN2 WDR27 GRIA3 TTYH1 RND2 NOS1AP MAP4K4 CTNNA3 KIAA1549L
PCDHA6 ADGRL3 LRCH2 SOX11 TMEFF2 MAGI2 ARRDC4 GSK3B NFIA HEY1 WNK3 NKAIN3 CBX5 LHFPL3 RUNX1T1 ADGRB3 AKAP6 WNT7A ELAVL2 PIEZO2 DRC1 FNBP1L CDO1 PCDH17 MBOAT2
ROBO2 CCDC177 NEUROG1 PCLO AUTS2 PGAP1 GRIA4 FOXP2 CELSR2 GUCY1A2 PCDHB5 MAGI1 GOLGA6L9 VANGL2 KIF21A PCDH15 FKBP9 NOVA2 GRM5 TMEM65 SGCB PCDHA11 DCX THBS4 ADGRL2
GPM6B CRISPLD1 LRATD1 BICD1 SLC35F1 PTPRG DDAH1 PEG3 TJP1 CHST3 GPR161 ZBTB18 TNIK TET1 PYGO1 COL4A6 MN1 ABAT PCDHB15 PTPRZ1 PAX3 RAPH1 ADAM22 ADCY1 PTPRF
KCNQ3 SOX1 AASS MCC COL25A1 GPC2 PON2 PCDHB2 GREB1L ABI2 C14orf132 GOLGA2P10 ZKSCAN1 PIK3R3 LRP4 ZBBX PLXNA2 ZNF711 PNMA2 SCN8A RP3-403A15.5 PBX1 NRG3 HES6 MYH10
B3GALT2 CDKL2 CACNA2D1 FSTL5 KRAS SLC16A14 SHROOM3 LRRC7 CDH2 STOX2 TMEM178B LRRTM2 ZEB1 GAREM1 DENND5B OBSCN ZNF532 ELMOD1 NES ZIC1 SNCAIP CMTM4 CASD1 PCDH7 PPP1R3C
ST8SIA1 YAP1 NECTIN3 CNTNAP2 SDK1 MSI2 IGSF3 NINL CDON KLHL23 ENOX1 CRB2 MEX3A ADCYAP1R1 EPB41L4B CHRDL1 MARCHF6 TMEM108 CNTN1 KCNA2 UNC5C ARMH4 ID4 LMX1B LDLRAD4

Transcription factor: NEUROD4 (neuronal differentiation 4)
